Organism: Arabidopsis thaliana
Source: Gene Ontology annotations
Aspect: molecular function
Evidence codes: IEA electronic annotation

Genes annotated directly: enables, IEA (16):
CNGC14, CNGC15, CNGC17, CNGC6, CNGC7, CNGC9, GORK, KAT1, KAT2, KAT3, KCO1, KT1, KT2/3, KT5, SKOR, SPIK

Further genes annotated to more specific terms (7):
- CNGC1 (cyclic nucleotide gated channel 1)
- DND1 (Cyclic nucleotide-regulated ion channel family protein)
- KCO2 (Ca2+ activated outward rectifying K+ channel 2)
- KCO3 (Ca2+ activated outward rectifying K+ channel 3)
- KCO5 (Ca2+ activated outward rectifying K+ channel 5)
- KCO6 (Ca2+ activated outward rectifying K+ channel 6)
- TPK4

GO term: voltage-gated potassium channel activity
Enables the transmembrane transfer of a potassium ion by a voltage-gated channel. A voltage-gated channel is a channel whose open state is dependent on the voltage across the membrane in which it is embedded.
Identifier: GO:0005249
Synonyms: voltage gated potassium channel activity; voltage-dependent potassium channel activity; voltage-gated potassium ion channel activity; voltage-sensitive potassium channel
Parent terms: is a potassium channel activity; is a voltage-gated monoatomic cation channel activity
Child terms with annotated genes: inward rectifier potassium channel activity (9); outward rectifier potassium channel activity (8)
